Organism: Arabidopsis thaliana
Source: miEAA, miRBase Seed family mature

microRNAs (1):
ath-miR863-3p

microRNA set: UGAGAGC
